Relations of Homo sapiens IL9R in curated interaction databases, through Pathway Commons

IL9R interacts with ABCB10 (BioGRID) [PMID 26186194]; CCPG1 (IntAct/BioGRID) [PMID 26186194, 28514442]; CRADD (IntAct/BioGRID) [PMID 21988832]; DGCR2 (BioGRID) [PMID 26186194]; DHRS7 (BioGRID) [PMID 26186194]; EDA (IntAct/BioGRID) [PMID 26186194, 28514442, 33961781]; FAM131B (BioGRID) [PMID 26186194, 28514442, 33961781]; GPX8 (BioGRID) [PMID 33961781]; IL2RG (HPRD) [PMID 7718508, 11418623]; IL9 (DIP/HPRD) [PMID 1376929, 7718508, 9261146, 11588013]; JAK1 (BioGRID/HPRD) [PMID 8756628]; KAT5 (BioGRID/HPRD) [PMID 10486269]; LSR (IntAct/BioGRID) [PMID 26186194, 28514442, 33961781]; NETO2 (IntAct/BioGRID) [PMID 26186194, 28514442, 33961781]; PDE3B (BioGRID) [PMID 26186194]; POMT1 (BioGRID) [PMID 26186194]; RETSAT (IntAct/BioGRID) [PMID 26186194, 28514442, 33961781]; SARAF (IntAct/BioGRID) [PMID 26186194, 28514442]; SGCB (BioGRID) [PMID 33961781]; TM2D3 (IntAct/BioGRID) [PMID 26186194, 28514442]; TMEM131L (BioGRID) [PMID 33961781]; TMEM205 (BioGRID) [PMID 26186194]; TMEM39A (IntAct/BioGRID) [PMID 26186194, 28514442]; TMX4 (IntAct/BioGRID) [PMID 28514442]; TTC17 (BioGRID) [PMID 26186194].
IL9R interacts with UBE4A (BioGRID) [PMID 26186194]; YWHAZ (IntAct/BioGRID/HPRD) [PMID 10642536]; ZDHHC18 (IntAct/BioGRID) [PMID 26186194, 28514442, 33961781].